histone H3K14 acetyltransferase activity
Candida albicans SC5314, Gene Ontology annotations

Catalysis of the reaction: acetyl-CoA + histone H3 L-lysine (position 14) = CoA + histone H3 N6-acetyl-L-lysine (position 14).

Identifier: GO:0036408
Synonyms: histone acetylase activity (H3-K14 specific); histone acetyltransferase activity (H3-K14 specific); histone H3-K14 acetyltransferase activity; histone lysine N-acetyltransferase activity (H3-K14 specific)
Parent terms: is a histone H3 acetyltransferase activity
Aspect: molecular function
Evidence codes: IEA electronic annotation

Genes annotated directly (1):
- GCN5 (histone acetyltransferase): enables, IEA
